Organism: Homo sapiens
Source: Harmonizome dataset GO Biological Process Annotations 2015
Set type: biological process

Genes (9):
LIN28A, DIS3L2, TRIM71, TUT4, BCDIN3D, DROSHA, AGO1, LIN28B, AGO2

Gene list: mirna metabolic process
The chemical reactions and pathways involving miRNA, microRNA, a class of single-stranded RNA molecules of about 21-23 nucleotides in length, which regulates gene expression. (Gene Ontology, GO_0010586)
Link: http://amigo.geneontology.org/amigo/term/GO:0010586
